mitochondrial potassium ion transmembrane transport
Rattus norvegicus, Gene Ontology annotations

The process in which a potassium ion is transported across a mitochondrial membrane, into or out of the mitochondrion.

Identifier: GO:0140141
Parent terms: is a potassium ion transmembrane transport
Aspect: biological process
Evidence codes: IEA electronic annotation; ISO sequence orthology; ISS sequence or structural similarity

Genes annotated directly (4):
- Ghitm (growth hormone inducible transmembrane protein): involved in, ISS; IEA; ISO
- Abcb8 (ATP binding cassette subfamily B member 8): involved in, IEA; ISO
- Letm1 (leucine zipper and EF-hand containing transmembrane protein 1): involved in, ISS; ISO
- Ccdc51 (coiled-coil domain containing 51): involved in, ISO
